microRNA set: Thoracic aortic aneurysm
Species: Homo sapiens
Database: miEAA, MNDR precursor

microRNAs (143):
- hsa-let-7a-1
- hsa-let-7a-2
- hsa-let-7a-3
- hsa-let-7b
- hsa-let-7c
- hsa-let-7d
- hsa-let-7e
- hsa-let-7f-1
- hsa-let-7f-2
- hsa-mir-1-1
- hsa-mir-1-2
- hsa-mir-101-1
- hsa-mir-101-2
- hsa-mir-103a-1
- hsa-mir-103a-2
- hsa-mir-103b-1
- hsa-mir-103b-2
- hsa-mir-105-1
- hsa-mir-105-2
- hsa-mir-1233-1
- hsa-mir-1233-2
- hsa-mir-124-1
- hsa-mir-124-2
- hsa-mir-124-3
- hsa-mir-125b-1
- hsa-mir-125b-2
- hsa-mir-128-1
- hsa-mir-128-2
- hsa-mir-1285-1
- hsa-mir-1285-2
- hsa-mir-129-1
- hsa-mir-129-2
- hsa-mir-1302-1
- hsa-mir-1302-2
- hsa-mir-1302-3
- hsa-mir-1302-4
- hsa-mir-1302-5
- hsa-mir-1302-6
- hsa-mir-1302-7
- hsa-mir-1302-8
- hsa-mir-133a-1
- hsa-mir-133a-2
- hsa-mir-135a-1
- hsa-mir-135a-2
- hsa-mir-138-1
- hsa-mir-138-2
- hsa-mir-153-1
- hsa-mir-153-2
- hsa-mir-16-1
- hsa-mir-16-2
- hsa-mir-181a-1
- hsa-mir-181a-2
- hsa-mir-181b-1
- hsa-mir-181b-2
- hsa-mir-194-1
- hsa-mir-194-2
- hsa-mir-196a-1
- hsa-mir-196a-2
- hsa-mir-199a-1
- hsa-mir-199a-2
- hsa-mir-19b-1
- hsa-mir-19b-2
- hsa-mir-21
- hsa-mir-218-1
- hsa-mir-218-2
- hsa-mir-24-1
- hsa-mir-24-2
- hsa-mir-26a-1
- hsa-mir-26a-2
- hsa-mir-29a
- hsa-mir-29b-1
- hsa-mir-29b-2
- hsa-mir-29c
- hsa-mir-30a
- hsa-mir-30b
- hsa-mir-30c-1
- hsa-mir-30c-2
- hsa-mir-30d
- hsa-mir-30e
- hsa-mir-3130-1
- hsa-mir-3130-2
- hsa-mir-3179-1
- hsa-mir-3179-2
- hsa-mir-3179-3
- hsa-mir-320b-1
- hsa-mir-320b-2
- hsa-mir-320c-1
- hsa-mir-320c-2
- hsa-mir-320d-1
- hsa-mir-320d-2
- hsa-mir-329-1
- hsa-mir-329-2
- hsa-mir-376a-1
- hsa-mir-376a-2
- hsa-mir-378d-1
- hsa-mir-378d-2
- hsa-mir-450a-1
- hsa-mir-450a-2
- hsa-mir-509-1
- hsa-mir-509-2
- hsa-mir-509-3
- hsa-mir-512-1
- hsa-mir-512-2
- hsa-mir-513a-1
- hsa-mir-513a-2
- hsa-mir-514a-1
- hsa-mir-514a-2
- hsa-mir-514a-3
- hsa-mir-515-1
- hsa-mir-515-2
- hsa-mir-516a-1
- hsa-mir-516a-2
- hsa-mir-516b-1
- hsa-mir-516b-2
- hsa-mir-518a-1
- hsa-mir-518a-2
- hsa-mir-519a-1
- hsa-mir-519a-2
- hsa-mir-521-1
- hsa-mir-521-2
- hsa-mir-526a-1
- hsa-mir-526a-2
- hsa-mir-548a-1
- hsa-mir-548a-2
- hsa-mir-548a-3
- hsa-mir-548d-1
- hsa-mir-548d-2
- hsa-mir-550a-1
- hsa-mir-550a-2
- hsa-mir-550a-3
- hsa-mir-550b-1
- hsa-mir-550b-2
- hsa-mir-7-1
- hsa-mir-7-2
- hsa-mir-7-3
- hsa-mir-9-1
- hsa-mir-9-2
- hsa-mir-9-3
- hsa-mir-92a-1
- hsa-mir-92a-2
- hsa-mir-941-1
- hsa-mir-941-3
- hsa-mir-941-4
